# DNA endonuclease activity

Organism: Xenopus tropicalis
Source: Gene Ontology annotations
Aspect: molecular function
Evidence codes: IBA biological aspect of ancestor; IEA electronic annotation

Catalysis of the cleavage of ester linkages within deoxyribonucleic acid by creating internal breaks.

Genes annotated directly: enables, IEA (5):
dffb, ercc4, mre11, slx1a, tatdn1

Genes annotated directly: enables, IBA (6):
exog zranb3 ercc5 bivm ankle1 endog

Further genes annotated to more specific terms (32):
- neil2 (nei-like DNA glycosylase 2)
- dna2 (DNA replication helicase/nuclease 2)
- LOC101734301 (flap endonuclease 1)
- LOC100497175 (deoxyribonuclease gamma)
- rad51c (RAD51 paralog C)
- dicer1 (dicer 1, ribonuclease III)
- rag1 (recombination activating gene 1)
- aplf (aprataxin and PNKP like factor)
- nthl1 (nth-like DNA glycosylase 1)
- mus81 (MUS81 structure-specific endonuclease subunit)
- rps3 (ribosomal protein S3)
- XB5765667 (uncharacterized XB5765667)
- dnase1l3 (deoxyribonuclease 1l3)
- LOC116411078 (flap endonuclease GEN homolog 1-like)
- fan1 (FANCD2/FANCI-associated nuclease 1)
- LOC116406574
- ogg1 (8-oxoguanine DNA glycosylase)
- dnase1 (deoxyribonuclease I)
- dnase1l1 (deoxyribonuclease I-like 1)
- alkbh1 (alkB homolog 1, histone H2A dioxygenase)
- fen1 (flap structure-specific endonuclease 1)
- apex2 (apurinic/apyrimidinic endodeoxyribonuclease 2)
- apex1 (APEX nuclease (multifunctional DNA repair enzyme) 1)
- gen1 (GEN1, Holliday junction 5' flap endonuclease)
- dnase2b (deoxyribonuclease II beta)
- neil3 (nei-like DNA glycosylase 3)
- dnase2 (deoxyribonuclease II, lysosomal)
- polb (polymerase (DNA directed), beta)
- snd1 (staphylococcal nuclease and tudor domain containing protein 1)
- exo1 (exonuclease 1)
- neil1 (nei-like DNA glycosylase 1)
- dnase1l2 (deoxyribonuclease I-like 2)

Identifier: GO:0004520
Synonyms: endodeoxyribonuclease activity
Parent terms: is a endonuclease activity; is a DNA nuclease activity
Child terms with annotated genes: single-stranded DNA endonuclease activity (3); DNA-(apurinic or apyrimidinic site) endonuclease activity (12); DNA endonuclease activity, producing 5'-phosphomonoesters (15); DNA endonuclease activity, producing 3'-phosphomonoesters (6); flap endonuclease activity (8); double-stranded DNA endonuclease activity (1)
